# UDP-glucosylation

Organism: Caenorhabditis elegans
Source: Gene Ontology annotations
Aspect: biological process
Evidence codes: IEA electronic annotation

The covalent attachment of a UDP-glucose residue to a substrate molecule.

Genes annotated directly (3):
- let-268 (Procollagen-lysine,2-oxoglutarate 5-dioxygenase): involved in, IEA
- uggt-1 (UDP-Glucose Glycoprotein glucosylTransferase): involved in, IEA
- uggt-2 (UDP-glucose:Glycoprotein Glucosyltransferase): involved in, IEA

Identifier: GO:0097359
Parent terms: is a UDP-alpha-D-glucose metabolic process
